glutaraldehyde
Homo sapiens, DSigDB

Evidence: PubChem bioassay activity

Targets (2):
- NFE2L2 (NFE2 like bZIP transcription factor 2): Potency 52.5493 uM
- PPARG (peroxisome proliferator activated receptor gamma): Ratio Potency (uM) 34.7386 uM; Potency 52.9841 uM; Ratio Potency (uM) 54.941 uM
